# corticotroph

Organism: Homo sapiens
Source: Harmonizome dataset GeneRIF Biological Term Annotations
Set type: biological term
Association: gene-biological term associations from literature-supported statements describing functions of genes
Measurement: association by literature curation

Genes (16):
- CDH1 (cadherin 1)
- CLCF1 (cardiotrophin like cytokine factor 1)
- CTBP1 (C-terminal binding protein 1)
- DRD2 (dopamine receptor D2)
- GAL (galanin and GMAP prepropeptide)
- HDAC2 (histone deacetylase 2)
- MC2R (melanocortin 2 receptor)
- NR2F1 (nuclear receptor subfamily 2 group F member 1)
- PCSK1 (proprotein convertase subtilisin/kexin type 1)
- POMC (proopiomelanocortin)
- RB1 (RB transcriptional corepressor 1)
- SSTR1 (somatostatin receptor 1)
- SSTR2 (somatostatin receptor 2)
- SSTR5 (somatostatin receptor 5)
- TBX19 (T-box transcription factor 19)
- USP8 (ubiquitin specific peptidase 8)
